# urate catabolic process

Organism: Macaca mulatta
Source: Gene Ontology annotations
Aspect: biological process
Evidence codes: IBA biological aspect of ancestor; IEA electronic annotation

The chemical reactions and pathways resulting in the breakdown of urate, the anion of uric acid, 2,6,8-trioxypurine.

Genes annotated directly (2):
- URAD (ureidoimidazoline (2-oxo-4-hydroxy-4-carboxy-5-) decarboxylase): involved in, IEA
- UOX (urate oxidase): involved in, IEA; IBA

Identifier: GO:0019628
Synonyms: urate breakdown; urate catabolism; urate degradation; uric acid catabolic process
Parent terms: is a small molecule catabolic process; is a urate metabolic process; is a purine-containing compound catabolic process
